Organism: Homo sapiens
Source: miEAA, MNDR precursor

microRNAs (549):
hsa-let-7a-1, hsa-let-7a-2, hsa-let-7a-3, hsa-let-7b, hsa-let-7c, hsa-let-7d, hsa-let-7e, hsa-let-7f-1, hsa-let-7f-2, hsa-let-7g, hsa-let-7i, hsa-mir-1-1, hsa-mir-1-2, hsa-mir-100, hsa-mir-101-1, hsa-mir-101-2, hsa-mir-103a-1, hsa-mir-103a-2, hsa-mir-103b-1, hsa-mir-103b-2, hsa-mir-105-1, hsa-mir-105-2, hsa-mir-106a, hsa-mir-106b, hsa-mir-107,
hsa-mir-10a, hsa-mir-10b, hsa-mir-1179, hsa-mir-1180, hsa-mir-1181, hsa-mir-1183, hsa-mir-1184-1, hsa-mir-1202, hsa-mir-1207, hsa-mir-122, hsa-mir-1224, hsa-mir-1227, hsa-mir-1228, hsa-mir-1229, hsa-mir-1231, hsa-mir-1233-1, hsa-mir-1233-2, hsa-mir-1234, hsa-mir-1236, hsa-mir-124-1, hsa-mir-124-2, hsa-mir-124-3, hsa-mir-1245a, hsa-mir-1245b, hsa-mir-1246,
hsa-mir-1247, hsa-mir-1249, hsa-mir-1256, hsa-mir-1258, hsa-mir-125a, hsa-mir-125b-1, hsa-mir-125b-2, hsa-mir-126, hsa-mir-1260a, hsa-mir-1266, hsa-mir-127, hsa-mir-1271, hsa-mir-1273c, hsa-mir-1275, hsa-mir-128-1, hsa-mir-128-2, hsa-mir-1285-1, hsa-mir-1285-2, hsa-mir-1286, hsa-mir-1287, hsa-mir-129-1, hsa-mir-129-2, hsa-mir-1290, hsa-mir-1293, hsa-mir-1296,
hsa-mir-1297, hsa-mir-1299, hsa-mir-1301, hsa-mir-1302-1, hsa-mir-1302-2, hsa-mir-1302-3, hsa-mir-1302-4, hsa-mir-1302-5, hsa-mir-1302-6, hsa-mir-1302-7, hsa-mir-1302-8, hsa-mir-1303, hsa-mir-1305, hsa-mir-130a, hsa-mir-130b, hsa-mir-132, hsa-mir-1322, hsa-mir-1323, hsa-mir-133a-1, hsa-mir-133a-2, hsa-mir-133b, hsa-mir-134, hsa-mir-135a-1, hsa-mir-135a-2, hsa-mir-135b,
hsa-mir-136, hsa-mir-138-1, hsa-mir-138-2, hsa-mir-139, hsa-mir-140, hsa-mir-141, hsa-mir-142, hsa-mir-143, hsa-mir-144, hsa-mir-145, hsa-mir-1469, hsa-mir-146a, hsa-mir-146b, hsa-mir-1471, hsa-mir-147a, hsa-mir-147b, hsa-mir-148a, hsa-mir-148b, hsa-mir-149, hsa-mir-150, hsa-mir-151a, hsa-mir-151b, hsa-mir-152, hsa-mir-153-1, hsa-mir-153-2,
hsa-mir-154, hsa-mir-155, hsa-mir-15a, hsa-mir-15b, hsa-mir-16-1, hsa-mir-16-2, hsa-mir-17, hsa-mir-181a-1, hsa-mir-181a-2, hsa-mir-181b-1, hsa-mir-181b-2, hsa-mir-181c, hsa-mir-181d, hsa-mir-182, hsa-mir-1827, hsa-mir-183, hsa-mir-185, hsa-mir-186, hsa-mir-187, hsa-mir-188, hsa-mir-18a, hsa-mir-18b, hsa-mir-1909, hsa-mir-190a, hsa-mir-190b,
hsa-mir-191, hsa-mir-1915, hsa-mir-192, hsa-mir-193a, hsa-mir-193b, hsa-mir-194-1, hsa-mir-194-2, hsa-mir-195, hsa-mir-196a-1, hsa-mir-196a-2, hsa-mir-196b, hsa-mir-197, hsa-mir-1972-1, hsa-mir-198, hsa-mir-199a-1, hsa-mir-199a-2, hsa-mir-199b, hsa-mir-19a, hsa-mir-19b-1, hsa-mir-19b-2, hsa-mir-200a, hsa-mir-200b, hsa-mir-200c, hsa-mir-202, hsa-mir-203a,
hsa-mir-204, hsa-mir-205, hsa-mir-208a, hsa-mir-208b, hsa-mir-20a, hsa-mir-20b, hsa-mir-21, hsa-mir-210, hsa-mir-211, hsa-mir-2110, hsa-mir-212, hsa-mir-214, hsa-mir-215, hsa-mir-216a, hsa-mir-216b, hsa-mir-217, hsa-mir-218-1, hsa-mir-218-2, hsa-mir-22, hsa-mir-221, hsa-mir-222, hsa-mir-223, hsa-mir-224, hsa-mir-2355, hsa-mir-23a,
hsa-mir-23b, hsa-mir-24-1, hsa-mir-24-2, hsa-mir-25, hsa-mir-26a-1, hsa-mir-26a-2, hsa-mir-26b, hsa-mir-27a, hsa-mir-27b, hsa-mir-28, hsa-mir-2861, hsa-mir-296, hsa-mir-297, hsa-mir-298, hsa-mir-299, hsa-mir-29a, hsa-mir-29b-1, hsa-mir-29b-2, hsa-mir-29c, hsa-mir-300, hsa-mir-301a, hsa-mir-301b, hsa-mir-302a, hsa-mir-302b, hsa-mir-302c,
hsa-mir-302d, hsa-mir-302e, hsa-mir-302f, hsa-mir-30a, hsa-mir-30b, hsa-mir-30c-1, hsa-mir-30c-2, hsa-mir-30d, hsa-mir-30e, hsa-mir-31, hsa-mir-3130-1, hsa-mir-3130-2, hsa-mir-3148, hsa-mir-3151, hsa-mir-3163, hsa-mir-3179-1, hsa-mir-3179-2, hsa-mir-3179-3, hsa-mir-3186, hsa-mir-3196, hsa-mir-32, hsa-mir-320a, hsa-mir-320b-1, hsa-mir-320b-2, hsa-mir-320c-1,
hsa-mir-320c-2, hsa-mir-320d-1, hsa-mir-320d-2, hsa-mir-320e, hsa-mir-323a, hsa-mir-323b, hsa-mir-324, hsa-mir-325, hsa-mir-326, hsa-mir-328, hsa-mir-329-1, hsa-mir-329-2, hsa-mir-330, hsa-mir-331, hsa-mir-335, hsa-mir-337, hsa-mir-338, hsa-mir-339, hsa-mir-33a, hsa-mir-33b, hsa-mir-340, hsa-mir-342, hsa-mir-345, hsa-mir-346, hsa-mir-34a,
hsa-mir-34b, hsa-mir-34c, hsa-mir-361, hsa-mir-362, hsa-mir-363, hsa-mir-365a, hsa-mir-365b, hsa-mir-367, hsa-mir-369, hsa-mir-370, hsa-mir-371a, hsa-mir-372, hsa-mir-373, hsa-mir-374a, hsa-mir-374b, hsa-mir-375, hsa-mir-376a-1, hsa-mir-376a-2, hsa-mir-376b, hsa-mir-376c, hsa-mir-377, hsa-mir-378a, hsa-mir-378b, hsa-mir-378c, hsa-mir-378d-1,
hsa-mir-378d-2, hsa-mir-378e, hsa-mir-378f, hsa-mir-378g, hsa-mir-378h, hsa-mir-378i, hsa-mir-379, hsa-mir-381, hsa-mir-382, hsa-mir-383, hsa-mir-384, hsa-mir-3940, hsa-mir-409, hsa-mir-410, hsa-mir-411, hsa-mir-421, hsa-mir-422a, hsa-mir-423, hsa-mir-424, hsa-mir-425, hsa-mir-4257, hsa-mir-429, hsa-mir-4306, hsa-mir-431, hsa-mir-432,
hsa-mir-433, hsa-mir-448, hsa-mir-449a, hsa-mir-449b, hsa-mir-449c, hsa-mir-450a-1, hsa-mir-450a-2, hsa-mir-450b, hsa-mir-451a, hsa-mir-451b, hsa-mir-452, hsa-mir-454, hsa-mir-455, hsa-mir-483, hsa-mir-484, hsa-mir-485, hsa-mir-486-1, hsa-mir-487a, hsa-mir-487b, hsa-mir-488, hsa-mir-489, hsa-mir-490, hsa-mir-491, hsa-mir-492, hsa-mir-493,
hsa-mir-494, hsa-mir-495, hsa-mir-497, hsa-mir-498, hsa-mir-499a, hsa-mir-499b, hsa-mir-500a, hsa-mir-500b, hsa-mir-501, hsa-mir-502, hsa-mir-503, hsa-mir-504, hsa-mir-505, hsa-mir-506, hsa-mir-507, hsa-mir-508, hsa-mir-509-1, hsa-mir-509-2, hsa-mir-509-3, hsa-mir-510, hsa-mir-511, hsa-mir-512-1, hsa-mir-512-2, hsa-mir-513a-1, hsa-mir-513a-2,
hsa-mir-513b, hsa-mir-513c, hsa-mir-514a-1, hsa-mir-514a-2, hsa-mir-514a-3, hsa-mir-515-1, hsa-mir-515-2, hsa-mir-516a-1, hsa-mir-516a-2, hsa-mir-516b-1, hsa-mir-516b-2, hsa-mir-517a, hsa-mir-517c, hsa-mir-518a-1, hsa-mir-518a-2, hsa-mir-518b, hsa-mir-518c, hsa-mir-518e, hsa-mir-518f, hsa-mir-519a-1, hsa-mir-519a-2, hsa-mir-519b, hsa-mir-519c, hsa-mir-519d, hsa-mir-519e,
hsa-mir-520a, hsa-mir-520b, hsa-mir-520c, hsa-mir-520d, hsa-mir-520e, hsa-mir-520f, hsa-mir-520g, hsa-mir-520h, hsa-mir-521-1, hsa-mir-521-2, hsa-mir-522, hsa-mir-523, hsa-mir-524, hsa-mir-525, hsa-mir-526a-1, hsa-mir-526a-2, hsa-mir-526b, hsa-mir-527, hsa-mir-532, hsa-mir-539, hsa-mir-542, hsa-mir-544a, hsa-mir-544b, hsa-mir-545, hsa-mir-548a-1,
hsa-mir-548a-2, hsa-mir-548a-3, hsa-mir-548b, hsa-mir-548c, hsa-mir-548d-1, hsa-mir-548d-2, hsa-mir-550a-1, hsa-mir-550a-2, hsa-mir-550a-3, hsa-mir-550b-1, hsa-mir-550b-2, hsa-mir-551a, hsa-mir-552, hsa-mir-557, hsa-mir-561, hsa-mir-564, hsa-mir-567, hsa-mir-569, hsa-mir-570, hsa-mir-571, hsa-mir-572, hsa-mir-574, hsa-mir-575, hsa-mir-577, hsa-mir-582,
hsa-mir-583, hsa-mir-584, hsa-mir-589, hsa-mir-590, hsa-mir-591, hsa-mir-592, hsa-mir-593, hsa-mir-595, hsa-mir-596, hsa-mir-598, hsa-mir-599, hsa-mir-600, hsa-mir-601, hsa-mir-602, hsa-mir-603, hsa-mir-605, hsa-mir-608, hsa-mir-610, hsa-mir-611, hsa-mir-612, hsa-mir-614, hsa-mir-615, hsa-mir-616, hsa-mir-617, hsa-mir-619,
hsa-mir-621, hsa-mir-622, hsa-mir-624, hsa-mir-625, hsa-mir-627, hsa-mir-628, hsa-mir-629, hsa-mir-630, hsa-mir-632, hsa-mir-633, hsa-mir-635, hsa-mir-636, hsa-mir-637, hsa-mir-638, hsa-mir-640, hsa-mir-641, hsa-mir-642a, hsa-mir-642b, hsa-mir-646, hsa-mir-647, hsa-mir-648, hsa-mir-650, hsa-mir-652, hsa-mir-654, hsa-mir-655,
hsa-mir-657, hsa-mir-658, hsa-mir-659, hsa-mir-660, hsa-mir-661, hsa-mir-662, hsa-mir-663a, hsa-mir-663b, hsa-mir-664a, hsa-mir-668, hsa-mir-671, hsa-mir-675, hsa-mir-7-1, hsa-mir-7-2, hsa-mir-7-3, hsa-mir-708, hsa-mir-711, hsa-mir-718, hsa-mir-744, hsa-mir-758, hsa-mir-760, hsa-mir-765, hsa-mir-766, hsa-mir-767, hsa-mir-769,
hsa-mir-873, hsa-mir-874, hsa-mir-885, hsa-mir-9-1, hsa-mir-9-2, hsa-mir-9-3, hsa-mir-922, hsa-mir-92a-1, hsa-mir-92a-2, hsa-mir-92b, hsa-mir-93, hsa-mir-933, hsa-mir-935, hsa-mir-938, hsa-mir-941-1, hsa-mir-941-3, hsa-mir-941-4, hsa-mir-942, hsa-mir-944, hsa-mir-95, hsa-mir-96, hsa-mir-98, hsa-mir-99a, hsa-mir-99b

microRNA set: Burns
